Organism: Homo sapiens
Source: Gene Ontology annotations
Aspect: molecular function
Evidence codes: IEA electronic annotation; ISS sequence or structural similarity

Genes annotated directly (1):
- UNC5C: enables, ISS; IEA

GO term: netrin receptor activity involved in chemorepulsion
Combining with a netrin signal and transmitting the signal from one side of the membrane to the other to contribute to the directed movement of a motile cell away from a higher concentration of netrin.
Identifier: GO:0005043
Synonyms: netrin receptor activity involved in negative chemotaxis; repulsive netrin receptor activity
Parent terms: is a netrin receptor activity
